Gene set: Adenoameloblastoma
Species: Homo sapiens
Database: Harmonizome dataset DisGeNET Gene-Disease Associations
Link: https://www.disgenet.org/browser/0/1/0/C0334565
Set type: disease
Association: gene-disease associations curated from genetic association studies
Measurement: genetic association by data aggregation from genome-wide association and other genetic association studies

Genes (16):
- AMBN (ameloblastin)
- CDKN1A (cyclin dependent kinase inhibitor 1A)
- TP53 (tumor protein p53)
- TCEAL1 (transcription elongation factor A like 1)
- MMRN1 (multimerin 1)
- NSG1 (neuronal vesicle trafficking associated 1)
- PCNA (proliferating cell nuclear antigen)
- BMP4 (bone morphogenetic protein 4)
- MDM2 (MDM2 proto-oncogene)
- BMP2 (bone morphogenetic protein 2)
- CDKN2A (cyclin dependent kinase inhibitor 2A)
- CTNNB1 (catenin beta 1)
- BGLAP (bone gamma-carboxyglutamate protein)
- KRAS (KRas proto-oncogene, GTPase)
- BGN (biglycan)
- BCL2 (BCL2 apoptosis regulator)
